# serotonin uptake

Organism: Danio rerio
Source: Gene Ontology annotations
Aspect: biological process
Evidence codes: IEA electronic annotation

The directed movement of serotonin into a cell, typically presynaptic neurons or glial cells. Serotonin (5-hydroxytryptamine) is a monoamine neurotransmitter occurring in the peripheral and central nervous systems.

Genes annotated directly (2):
- slc18a2 (solute carrier family 18 member 2): involved in, IEA
- slc29a4a (solute carrier family 29 member 4a): involved in, IEA

Identifier: GO:0051610
Synonyms: 5-HT uptake; 5-hydroxytryptamine uptake; 5HT uptake; serotonin import
Parent terms: is a organic hydroxy compound transport; is a nitrogen compound transport; is a neurotransmitter reuptake
